# Rosai-Dorfman disease

Organism: Homo sapiens
Source: Enrichr library Rare Diseases GeneRIF Gene Lists
Set type: genes associated with a disease
Resource: https://www.ncbi.nlm.nih.gov/gene/about-generif

Genes (16):
- PECAM1 (platelet and endothelial cell adhesion molecule 1)
- SLC29A3 (solute carrier family 29 member 3)
- TBX21 (T-box transcription factor 21)
- KRAS (KRas proto-oncogene, GTPase)
- CCR7 (C-C motif chemokine receptor 7)
- LYVE1 (lymphatic vessel endothelial hyaluronan receptor 1)
- CCR6 (C-C motif chemokine receptor 6)
- MAP2K1 (mitogen-activated protein kinase kinase 1)
- CD163 (CD163 molecule)
- PDPN (podoplanin)
- MITF (melanocyte inducing transcription factor)
- BRAF (B-Raf proto-oncogene, serine/threonine kinase)
- PDCD1 (programmed cell death 1)
- PDCD1LG2 (programmed cell death 1 ligand 2)
- CD274 (CD274 molecule)
- NOTCH1 (notch receptor 1)
